Cysteine formation from homocysteine
Rattus norvegicus, Reactome, Enrichment Map gene sets

Identifier: R-RNO-1614603.1
Note: members projected from human orthologs

Genes (2):
- Cbs (cystathionine beta synthase)
- Cth (cystathionine gamma-lyase)
